Organism: Homo sapiens
Source: miEAA, miRTarBase mature

microRNAs (2):
- hsa-let-7b-5p
- hsa-miR-19b-3p

microRNA set: MTRR
